Moyamoya disease
Homo sapiens, Enrichr library Rare Diseases GeneRIF Gene Lists

Set type: genes associated with a disease
Resource: https://www.ncbi.nlm.nih.gov/gene/about-generif

Genes (64):
- PDGFB (platelet derived growth factor subunit B)
- RPTOR (regulatory associated protein of MTOR complex 1)
- NOS3 (nitric oxide synthase 3)
- CLU (clusterin)
- ENG (endoglin)
- TIMP2 (TIMP metallopeptidase inhibitor 2)
- MMP3 (matrix metallopeptidase 3)
- HLA-DRB1 (major histocompatibility complex, class II, DR beta 1)
- MIRLET7C (microRNA let-7c)
- CDKN2A (cyclin dependent kinase inhibitor 2A)
- MMP13 (matrix metallopeptidase 13)
- SAMHD1 (SAM and HD domain containing deoxynucleoside triphosphate triphosphohydrolase 1)
- GUCY1A1 (guanylate cyclase 1 soluble subunit alpha 1)
- FGF2 (fibroblast growth factor 2)
- KDR (kinase insert domain receptor)
- PENK (proenkephalin)
- HLA-DQB1 (major histocompatibility complex, class II, DQ beta 1)
- PSRC1 (proline and serine rich coiled-coil 1)
- CASP3 (caspase 3)
- CDKN2B (cyclin dependent kinase inhibitor 2B)
- CCL5 (C-C motif chemokine ligand 5)
- TIMP3 (TIMP metallopeptidase inhibitor 3)
- CRABP1 (cellular retinoic acid binding protein 1)
- MMP2 (matrix metallopeptidase 2)
- PTPN1 (protein tyrosine phosphatase non-receptor type 1)
- NF1 (neurofibromin 1)
- CXCR4 (C-X-C motif chemokine receptor 4)
- HLA-B (major histocompatibility complex, class I, B)
- CBL (Cbl proto-oncogene)
- HIF1A (hypoxia inducible factor 1 subunit alpha)
- MIR196A2 (microRNA 196a-2)
- CAV1 (caveolin 1)
- MYLK (myosin light chain kinase)
- CXCL12 (C-X-C motif chemokine ligand 12)
- PDGFRB (platelet derived growth factor receptor beta)
- MMP9 (matrix metallopeptidase 9)
- PTGS2 (prostaglandin-endoperoxide synthase 2)
- CD34 (CD34 molecule)
- PTTG1 (PTTG1 regulator of sister chromatid separation, securin)
- KRIT1 (KRIT1 ankyrin repeat containing)
- MTHFR (methylenetetrahydrofolate reductase)
- APOE (apolipoprotein E)
- PCNT (pericentrin)
- OBSCN (obscurin, cytoskeletal calmodulin and titin-interacting RhoGEF)
- ACTA2 (actin alpha 2, smooth muscle)
- HLA-A (major histocompatibility complex, class I, A)
- MIA3 (MIA SH3 domain ER export factor 3)
- SHOC2 (SHOC2 leucine rich repeat scaffold protein)
- SMAD3 (SMAD family member 3)
- GJA1 (gap junction protein alpha 1)
- BRCC3 (BRCA1/BRCA2-containing complex subunit 3)
- RNF123 (ring finger protein 123)
- RNF213 (ring finger protein 213)
- ELN (elastin)
- TTR (transthyretin)
- MTHFD1L (methylenetetrahydrofolate dehydrogenase (NADP+ dependent) 1 like)
- SGCE (sarcoglycan epsilon)
- HBB (hemoglobin subunit beta)
- VEGFA (vascular endothelial growth factor A)
- LIMK1 (LIM domain kinase 1)
- CCER2 (coiled-coil glutamate rich protein 2)
- TGFB1 (transforming growth factor beta 1)
- DYNC2H1 (dynein cytoplasmic 2 heavy chain 1)
- HGF (hepatocyte growth factor)
